Set: BL328 (RFXANK)
Species: Homo sapiens
Database: Harmonizome dataset NURSA Protein Complexes
Set type: protein complex
Association: protein-protein complex associations by identification of protein in complex recovered using IP-MS
Measurement: protein complex by immuno-precipitation followed by mass spectrometry

Genes (104):
ACTL6A, C3, CCAR1, CCDC91, CCT5, CEP170, DDX17, DDX20, DDX3X, DDX3Y, DDX41, DDX46, DDX5, DDX52, DIDO1, DKC1, DNM2, DSP, EEF1A1, EXOSC10, GATAD2B, GCN1, GEMIN5, GIGYF2, GTF2I,
GTF2IRD1, GTF3C5, HDLBP, HLTF, HNRNPK, HNRNPLL, HNRNPM, HNRNPU, HSP90AA1, HSP90AB1, HSPA1B, HSPA1L, HSPA2, HSPA5, HSPA6, HSPA8, IGFBP3, INTS1, INTS3, INTS6, INTS7, JUP, KDM1A, KPNB1, LMNA,
MAD1L1, MATR3, MKI67, MSH2, MTA2, NPM1, NUMA1, PARP1, PBRM1, PCBP1, PCBP2, POLDIP3, POLR3B, PPP2CB, PRRC2C, PTBP1, RACGAP1, RANGAP1, RBM25, RBM28, RBM39, RFC2, RFC3, RFC4, RFX5,
RFX7, RFXANK, RFXAP, RIF1, RPLP0, RUVBL2, SCRIB, SEPTIN9, SMARCA4, SMARCA5, SRRM2, SYMPK, TAP1, TARDBP, TCOF1, TOP1, TOP2A, TOP2B, TUBA1C, TUBA3E, TUBB, TUBB2A, TUBB4B, TUBB6, TUBB7P,
U2AF1, VIM, XPO4, ZFC3H1
